mitotic metaphase chromosome alignment
Gallus gallus, Gene Ontology annotations

A chromosome localization process whereby chromosomes are positioned in a specific order and orientation at the metaphase plate (spindle equator), during mitotic chromosome segregation. This alignment ensures that each daughter cell will receive the correct number of chromosomes during cell division.

Identifier: GO:0007080
Parent terms: is a metaphase chromosome alignment; is a mitotic cell cycle process; part of mitotic sister chromatid segregation
Child terms with annotated genes: attachment of mitotic spindle microtubules to kinetochore (10); microtubule plus-end directed mitotic chromosome migration (1); repair of mitotic kinetochore microtubule attachment defect (1)
Aspect: biological process
Evidence codes: IBA biological aspect of ancestor; IEA electronic annotation; ISS sequence or structural similarity

Genes annotated directly (2):
- NUDC (nuclear distribution C, dynein complex regulator): involved in, IEA; ISS
- SPDL1 (spindle apparatus coiled-coil protein 1): involved in, IBA; IEA

Genes annotated directly: involved in, IEA (25):
- BECN1 (beclin 1)
- CCDC66 (coiled-coil domain containing 66)
- CDC23 (cell division cycle 23)
- CENPE (centromere protein E)
- CHMP1B (charged multivesicular body protein 1B)
- CHMP2A (charged multivesicular body protein 2A)
- CHMP2B (charged multivesicular body protein 2B)
- CHMP3 (charged multivesicular body protein 3)
- CHMP4C (charged multivesicular body protein 4C)
- CHMP5 (charged multivesicular body protein 5)
- CHMP7 (charged multivesicular body protein 7)
- CUL3 (cullin 3)
- DCTN2 (dynactin subunit 2)
- EML3 (EMAP like 3)
- KIF14 (kinesin family member 14)
- KIF18A (kinesin family member 18A)
- NUP62CL (nucleoporin 62 C-terminal like)
- PIBF1 (progesterone immunomodulatory binding factor 1)
- PINX1 (PIN2 (TERF1) interacting telomerase inhibitor 1)
- RAB11A (RAB11A, member RAS oncogene family)
- RRS1 (ribosome biogenesis regulator homolog)
- SEH1L (SEH1 like nucleoporin)
- SKA3 (spindle and kinetochore associated complex subunit 3)
- VPS4A (vacuolar protein sorting 4 homolog A)
- VPS4B (vacuolar protein sorting 4 homolog B)

Genes annotated directly: involved in, IBA (7):
LOC107057197, LOC121107214, CDCA9, CDCA8, H3-3B, LOC121107213, A0A8V1AD62

Further genes annotated to more specific terms (8):
- CDT1 (chromatin licensing and DNA replication factor 1)
- CENPC (centromere protein C)
- CHAMP1 (chromosome alignment maintaining phosphoprotein 1)
- MAPRE1 (microtubule associated protein RP/EB family member 1)
- MIS12 (MIS12, kinetochore complex component)
- NDC80 (NDC80, kinetochore complex component)
- NUF2 (NUF2, NDC80 kinetochore complex component)
- TTK (TTK protein kinase)
